Organism: Homo sapiens
Source: miEAA, GO Annotations indirect mature

microRNAs (4):
hsa-let-7b-5p hsa-miR-877-3p hsa-miR-29b-3p hsa-miR-92a-3p

microRNA set: RNA polymerase core enzyme binding (GO:0043175)
